Organism: Rattus norvegicus
Source: miEAA, miRTarBase mature

microRNAs (1):
rno-miR-30a-5p

microRNA set: Becn1
